Structure: renal capsule
Species: Mus musculus
Database: Alliance of Genome Resources curated wild-type expression
Identifier: EMAPA:18679
Parent terms: part of metanephros
Aspect: anatomical structure

Genes expressed here (71):
- 6720477C19Rik (RIKEN cDNA 6720477C19 gene): (TS21, RNA in situ)
- Ackr3 (atypical chemokine receptor 3): (TS23, RNA in situ) PMID:21267068; (TS21, RNA in situ)
- Acvrl1 (activin A receptor, type II-like 1): (TS28, knock-in reporter)
- Aff3 (AF4/FMR2 family, member 3): (TS21, RNA in situ)
- Agtr2 (angiotensin II receptor, type 2): (TS26, RNA in situ) PMID:7731139; (TS24, RNA in situ) PMID:7731139; 3 more
- Ar (androgen receptor): (TS26, immunohistochemistry) PMID:11735006
- Arhgef25 (Rho guanine nucleotide exchange factor 25): (TS23, RNA in situ) PMID:21267068
- Bmp3 (bone morphogenetic protein 3): (TS21, RNA in situ) PMID:9056639
- Bnc2 (basonuclin zinc finger protein 2): (TS27, knock-in reporter) PMID:26923665
- Boc (BOC cell adhesion associated, oncogene regulated): (TS24, RNA in situ) PMID:11891987; (TS23, RNA in situ) PMID:11891987; 1 more
- Ccdc191 (coiled-coil domain containing 191): (TS23, RNA in situ) PMID:21267068
- Ccn4 (cellular communication network factor 4): (TS23, RNA in situ) PMID:21267068
- Cdc42 (cell division cycle 42): (TS23, RNA in situ) PMID:21267068
- Cdon (cell adhesion associated, oncogene regulated): (TS23, RNA in situ) PMID:10974670
- Clcn2 (chloride channel, voltage-sensitive 2): (TS23, RNA in situ) PMID:21267068
- Col14a1 (collagen, type XIV, alpha 1): (TS23, RNA in situ)
- Col1a2 (collagen, type I, alpha 2): (TS22, RNA in situ) PMID:8785585
- Col3a1 (collagen, type III, alpha 1): (TS21, RNA in situ)
- Col5a2 (collagen, type V, alpha 2): (TS23, RNA in situ)
- Cped1 (cadherin-like and PC-esterase domain containing 1): (TS23, RNA in situ) PMID:21267068
- Ctxn3 (cortexin 3): (TS21, RNA in situ)
- Cxxc4 (CXXC finger 4): (TS23, RNA in situ) PMID:21267068
- Dact1 (dishevelled-binding antagonist of beta-catenin 1): (TS23, RNA in situ) PMID:21267068
- Dcn (decorin): (TS28, RNA in situ)
- Dcx (doublecortin): (TS23, RNA in situ) PMID:21267068; (TS21, RNA in situ)
- Dkk2 (dickkopf WNT signaling pathway inhibitor 2): (TS23, RNA in situ) PMID:21267068
- Dpep1 (dipeptidase 1): (TS23, RNA in situ)
- Egfl6 (EGF-like-domain, multiple 6): (TS21, RNA in situ)
- Esrrg (estrogen-related receptor gamma): (TS22, immunohistochemistry) PMID:21138943
- Fhod3 (formin homology 2 domain containing 3): (TS23, RNA in situ) PMID:21267068
- Fst (follistatin): (TS25, RNA in situ) PMID:7619733
- Fzd2 (frizzled class receptor 2): (TS23, RNA in situ) PMID:21267068
- Gria4 (glutamate receptor, ionotropic, AMPA4 (alpha 4)): (TS21, RNA in situ)
- Gsn (gelsolin): (TS28, RNA in situ)
- Gulp1 (GULP, engulfment adaptor PTB domain containing 1): (TS21, RNA in situ)
- Il33 (interleukin 33): (TS23, RNA in situ) PMID:21267068
- Inhbb (inhibin beta-B): (TS25, RNA in situ) PMID:7619733
- Kmt2e (lysine (K)-specific methyltransferase 2E): (TS23, RNA in situ)
- Lrp1 (low density lipoprotein receptor-related protein 1): (TS23, RNA in situ) PMID:7514554
- Lrp2 (low density lipoprotein receptor-related protein 2): (TS23, immunohistochemistry)
- Lrrtm1 (leucine rich repeat transmembrane neuronal 1): (TS23, RNA in situ) PMID:21267068
- Ltbp1 (latent transforming growth factor beta binding protein 1): (TS21, RNA in situ); (TS23, RNA in situ)
- Map1b (microtubule-associated protein 1B): (TS21, RNA in situ)
- Meg3 (maternally expressed 3): (TS21, RNA in situ)
- Nfatc4 (nuclear factor of activated T cells, cytoplasmic, calcineurin dependent 4): (TS23, RNA in situ) PMID:21267068
- Nkd1 (naked cuticle 1): (TS23, RNA in situ) PMID:21267068
- Npr3 (natriuretic peptide receptor 3): (TS23, RNA in situ)
- Ppp3ca (protein phosphatase 3, catalytic subunit, alpha isoform): (TS23, RNA in situ) PMID:21267068
- Prickle2 (prickle planar cell polarity protein 2): (TS21, RNA in situ)
- Prkd1 (protein kinase D1): (TS26, RNA in situ) PMID:16377259
- Prkd2 (protein kinase D2): (TS26, RNA in situ) PMID:16377259
- Prkd3 (protein kinase D3): (TS26, RNA in situ) PMID:16377259; (TS22, immunohistochemistry) PMID:18439271; 1 more
- Rspo1 (R-spondin 1): (TS23, RNA in situ) PMID:21267068
- Rspo3 (R-spondin 3): (TS23, RNA in situ) PMID:21267068
- S100a4 (S100 calcium binding protein A4): (TS21, RNA in situ) PMID:7615639
- S1pr3 (sphingosine-1-phosphate receptor 3): (TS21, RNA in situ)
- Scara5 (scavenger receptor class A, member 5): (TS28, immunohistochemistry) PMID:23499552
- Serpinf1 (serine (or cysteine) peptidase inhibitor, clade F, member 1): (TS28, RNA in situ)
- Sfrp1 (secreted frizzled-related protein 1): (TS23, RNA in situ) PMID:21267068; (TS23, RNA in situ) PMID:16545622
- Sfrp4 (secreted frizzled-related protein 4): (TS23, RNA in situ) PMID:21267068
- Slc16a1 (solute carrier family 16 (monocarboxylic acid transporters), member 1): (TS23, RNA in situ) PMID:21267068
- Smoc2 (SPARC related modular calcium binding 2): (TS21, RNA in situ); (TS22, immunohistochemistry) PMID:18582461
- Srfbp1 (serum response factor binding protein 1): (TS23, RNA in situ) PMID:21267068
- Tgfbi (transforming growth factor, beta induced): (TS26, RNA in situ) PMID:12963107; (TS24, RNA in situ) PMID:12963107; 2 more
- Thbd (thrombomodulin): (TS28, immunohistochemistry) PMID:28306049
- Timp2 (tissue inhibitor of metalloproteinase 2): (TS22, RNA in situ) PMID:9285822
- Tmem100 (transmembrane protein 100): (TS21, RNA in situ)
- Tmtc2 (transmembrane and tetratricopeptide repeat containing 2): (TS23, RNA in situ) PMID:21267068
- Vegfd (vascular endothelial growth factor D): (TS25, RNA in situ) PMID:9622638
- Wnt11 (WNT family member 11): (TS23, RNA in situ) PMID:21267068
- Wt1 (WT1 transcription factor): (TS23, immunohistochemistry) PMID:18618131; (TS23, immunohistochemistry)
